# gamma DNA polymerase complex

Organism: Xenopus laevis
Source: Gene Ontology annotations
Aspect: cellular component
Evidence codes: IEA electronic annotation

A DNA polymerase complex consisting of a large subunit, responsible for the catalytic activities, and a small accessory subunit. Functions in the replication and repair of mitochondrial DNA.

Genes annotated directly (1):
- polg.L (polymerase (DNA) gamma, catalytic subunit L homeolog): part of, IEA

Identifier: GO:0005760
Parent terms: is a DNA polymerase complex; is a mitochondrial protein-containing complex; part of mitochondrial matrix
